Organism: Mus musculus
Source: MSigDB 2026.2.Mm, Mammalian Phenotype Ontology

Members (35):
- Adora2a (adenosine A2a receptor)
- Bbs2 (Bardet-Biedl syndrome 2)
- Bcam (basal cell adhesion molecule)
- Cisd2 (CDGSH iron sulfur domain 2)
- Cldn12 (claudin 12)
- Clstn3 (calsyntenin 3)
- Dennd5b (DENN domain containing 5B)
- Enam (enamelin)
- Gaa (glucosidase, alpha, acid)
- Gatm (glycine amidinotransferase (L-arginine:glycine amidinotransferase))
- Gcgr (glucagon receptor)
- Gnas (GNAS complex locus)
- Gpd2 (glycerol phosphate dehydrogenase 2, mitochondrial)
- Htr2c (5-hydroxytryptamine (serotonin) receptor 2C)
- Il1r1 (interleukin 1 receptor, type I)
- Lpar1 (lysophosphatidic acid receptor 1)
- Lta (lymphotoxin A)
- Mc4r (melanocortin 4 receptor)
- Pfas (phosphoribosylformylglycinamidine synthase (FGAR amidotransferase))
- Pnpla2 (patatin-like phospholipase domain containing 2)
- Pparg (peroxisome proliferator activated receptor gamma)
- Prcp (prolylcarboxypeptidase (angiotensinase C))
- Prep (prolyl endopeptidase)
- Ptp4a3 (protein tyrosine phosphatase 4a3)
- Pycr2 (pyrroline-5-carboxylate reductase family, member 2)
- Rb1 (RB transcriptional corepressor 1)
- Samd4 (sterile alpha motif domain containing 4)
- Sdc3 (syndecan 3)
- Slc2a4 (solute carrier family 2 (facilitated glucose transporter), member 4)
- Slc6a8 (solute carrier family 6 (neurotransmitter transporter, creatine), member 8)
- Smc6 (structural maintenance of chromosomes 6)
- Snap25 (synaptosomal-associated protein 25)
- Tnf (tumor necrosis factor)
- Twsg1 (twisted gastrulation BMP signaling modulator 1)
- Wdr11 (WD repeat domain 11)

Gene list: MP_ABNORMAL_BODY_MASS_INDEX
anomaloy in the average of a measure of weight for height compared to the control
Exact source: MP:0020182
